ATP-dependent NAD(P)H-hydrate dehydratase activity
Sus scrofa, Gene Ontology annotations

Catalysis of the reaction: (6S)-6beta-hydroxy-1,4,5,6-tetrahydronicotinamide adenine dinucleotide + ATP = ADP + H+ + NAD(P)H + phosphate.

Identifier: GO:0047453
Synonyms: ATP-dependent H(4)NAD(P)OH dehydratase activity; ATP-dependent H4NAD(P)OH dehydratase activity
Parent terms: is a hydro-lyase activity
Aspect: molecular function
Evidence codes: IEA electronic annotation

Genes annotated directly (1):
- NAXD (NAD(P)HX dehydratase): enables, IEA
